PDLIM4 (Homo sapiens): relations recorded in curated interaction databases

PDLIM4 interacts with ABCA1 (HPRD) [PMID 16192286]; ACTN1 (IntAct) [PMID 32296183]; AMT (IntAct/BioGRID) [PMID 32296183]; ATF2 (BIND) [PMID 15546613]; CDC6 (BIND) [PMID 16109380]; CFTR (IntAct) [PMID 31324722]; CSNK2A1 (BIND) [PMID 15893730]; CSNK2B (BIND) [PMID 15893730]; CTDP1 (BIND) [PMID 15893730]; DR1 (BIND) [PMID 15893730]; DRAP1 (BIND) [PMID 15893730]; E2F1 (BIND) [PMID 15706352]; E2F2 (BIND) [PMID 15706352]; E2F3 (BIND) [PMID 15706352]; E2F4 (BIND) [PMID 11799067, 15525513, 15706352, 15782160]; ERCC3 (BIND) [PMID 15893730]; EWSR1 (BioGRID) [PMID 24999758]; FAM222B (IntAct/BioGRID) [PMID 32296183]; FOXM1 (BIND) [PMID 15654331]; G3BP1 (BioGRID) [PMID 26777405]; GTF2F1 (BIND) [PMID 15893730]; HRAS (BioGRID) [PMID 30442766]; HSPA1A (BioGRID) [PMID 32687490]; HSPA1B (BioGRID) [PMID 32687490]; HSPA7 (BioGRID) [PMID 32687490].
PDLIM4 interacts with HSPA8 (BioGRID) [PMID 32687490]; JUN (BIND) [PMID 15546613]; KDM5A (BIND) [PMID 15949438]; KIR3DL2 (IntAct/BioGRID) [PMID 28514442, 33961781]; KRAS (BioGRID) [PMID 30442766]; MAPT (IntAct) [PMID 35063084]; MCM5 (BIND) [PMID 16109380]; MED23 (BIND) [PMID 15893730]; MYC (BIND/IntAct/BioGRID) [PMID 15944709, 21150319, 35013218]; NMRAL1 (BioGRID) [PMID 31796584]; NRAS (BioGRID) [PMID 30442766]; ORC1 (BIND) [PMID 16109380]; ORC2 (BIND) [PMID 16109380]; ORC4 (BIND) [PMID 16109380]; PKN2 (IntAct) [PMID 11884147]; PML (BioGRID) [PMID 34795231]; POLR2A (BIND) [PMID 15899964]; POLR2D (BIND) [PMID 15893730]; PTPN13 (IntAct/BioGRID/HPRD) [PMID 9487134, 10826496, 11884147]; PTPN14 (IntAct) [PMID 22898364]; RB1 (BIND) [PMID 15949438]; RBL2 (BIND) [PMID 15525513, 15949438]; RBPMS (IntAct/BioGRID/HPRD) [PMID 16189514]; RHOBTB1 (BIND) [PMID 15949438]; RPN2 (BioGRID) [PMID 36168628].
PDLIM4 interacts with SDCBP (IntAct/BioGRID) [PMID 32296183]; STAT5A (BIND) [PMID 15735688]; SUB1 (BIND) [PMID 15893730]; TAF1 (BIND) [PMID 15899964]; TBP (BIND) [PMID 15893730]; TRIP6 (IntAct/HPRD) [PMID 10826496]; ZNF408 (BIND/IntAct/BioGRID/HPRD) [PMID 15231747].